OMA1 (Saccharomyces cerevisiae): relations recorded in curated interaction databases

OMA1 interacts with CCR4 (BioGRID) [PMID 29158339]; NAB2 (BioGRID) [PMID 19840948]; SSA1 (IntAct) [PMID 19536198]; SSA2 (IntAct) [PMID 19536198].